# negative regulation of protein export from nucleus

Organism: Macaca mulatta
Source: Gene Ontology annotations
Aspect: biological process
Evidence codes: IEA electronic annotation

Any process that stops, prevents, or reduces the frequency, rate or extent of the directed movement of proteins from the nucleus into the cytoplasm.

Genes annotated directly: involved in, IEA (5):
BARD1, FAM76B, PARK7, RANGAP1, SP100

Identifier: GO:0046826
Synonyms: down regulation of protein export from nucleus; down-regulation of protein export from nucleus; downregulation of protein export from nucleus; negative regulation of protein export from cell nucleus; negative regulation of protein export out of nucleus; negative regulation of protein transport from nucleus to cytoplasm
Parent terms: is a negative regulation of nucleocytoplasmic transport; is a regulation of protein export from nucleus; is a maintenance of protein location in nucleus; is a negative regulation of intracellular protein transport
Regulates: negatively regulates protein export from nucleus
